GOBP_POSITIVE_REGULATION_OF_CELL_SUBSTRATE_JUNCTION_ORGANIZATION
Mus musculus, MSigDB 2026.2.Mm, GO biological process

positive regulation of cell-substrate junction organization

Exact source: GO:0150117

Members (42):
Abl1, Ankrd28, Arf6, Cfl1, Col16a1, Cttn, Cul5, Dusp3, Enpp2, Epb41l5, Fermt2, Fmn1, Hrg, Iqgap1, Iqsec1, Itgb1bp1, Kdr, Lims1, Map4k4, Mapre2, Myh9, Myoc, Nrp1, Pak4, Pik3r1,
Poldip2, Ppm1f, Ptpn11, Ptprj, Rab40c, Rac1, Rhou, Rnf7, Rock1, S100a10, Sdc4, Smad3, Tek, Thy1, Tsc1, Vegfa, Wnt4
